# DBP (D-box binding PAR bZIP transcription factor)

Organism: Homo sapiens
Source: ChEA3 tissue library, prostate
Content: genes co-expressed with the factor in samples of this tissue

Co-expressed genes (300):
PDE4C, LRTOMT, CYP2B6, RP4-701O16.5, PSPN, LYPD5, ABHD1, ZNF70, NPFFR1, DHODH, FAAP24, NQO2, MTCO1P25, ZNF157, DUSP28, ZNF766, C2orf81, PTGIR, ZNF90, STOML1, ZNF829, ZBTB8A, AC004953.1, SPMIP8, SLC5A5,
MOBP, ZNF554, ZNF556, LRRC36, ARID3A, FLT3LG, RP11-804M7.1, TSLIG3C, CHIAP2, MAGIX, ATP5MGL, IKZF3, ZNF396, SWSAP1, FAM227B, ZNF788P, DLEC1, TMEM239, CTD-3105H18.14, TCF23, ZNF791, SLC2A11, AC016712.1, ZNF257, ZDHHC24,
NIM1K, FLG2, QTGAL, TCEANC, DDX25, PDILT, CCDC27, HRK, NKAP, HOATZ, RP11-390M11.1, OR7D2, SLC28A2, BCAS4, PRMT7, ITFG2, JMJD7-PLA2G4B, AC111200.2, ZNF567, ZNF385C, CNDP1, DNAAF1, RP11-209M4.1, STMND1, RP11-44D5.1,
SNRNP35, TMEM266, HMGN1P38, ADAM29, PRR19, ZNF526, CCL22, ZNF500, ZSCAN5A, GPATCH1, CFAP92, MOV10L1, RPL17-C18orf32, RTBDN, TRIM72, RP11-583F2.1, RP11-1016B18.1, KCTD19, AMD1P4, TRIML2, PCDHB1, TMEM105, MTND4P30, IFT22, ODAPH,
POLR1G, MARVELD3, FRRS1L, CRPPA, RP11-15G8.1, NSRP1, ZNF273, AC009967.3, MTND2P12, P2RX5-TAX1BP3, NANOG, ZNF90P3, TNFRSF13C, ING5, ZNF674, ZNF785, ARID4B, DNAJC17, HIF3A, SAG, PDCD6IPP2, FAM227A, CTD-2651B20.5, ZNF665, AL354828.1,
PTGES3L, HVCN1, RPL21P122, MRPS17P1, NUPR1, ZNF414, CTC-479C5.12, RPL12P13, AC105339.1, ZNF570, SYNPO2L, AIPL1, POU6F2, POLD4, IFT122, ZNF546, NR1I3, CYP4F3, SPIRE2, AC008686.1, CCL15, PGBD4, NEK5, MYL10, PURA,
E2F3P2, RP11-315D16.2, AC083899.1, GEMIN6, RP1-296G17.3, CSTL1, CCNB3P1, SVOP, HMGB1P39, SHC1P2, EXD1, CHST6, BNIP3P28, CA5A, LILRA2, PPIL6, RMND5B, NPB, SLA2, TRUB2, ZNF169, PSMD10P2, MAP4K1, PPP1R27, RILPL1,
CDHR4, RP11-354K4.1, CACNA1A, ANKS4B, SCAND2P, ZKSCAN3, PRSS27, DPP6, MGC2752, B3GNT4, CYP1A2, DYDC1, FOXL2NB, SLC49A3, ORAI2, CHST5, ZBTB7A, RP11-737O24.3, PRR23C, KIF6, RP11-34P1.1, STAG3L2, MPLKIP, FAM221B, UNGP1,
PTGDR2, ANKRD62, GCDH, ZNF969P, RP11-23E10.4, SUN3, FUZ, DNAJC18, SPATA31A7, BRICD5, RRP8, DHRS7B, MRPL49P1, SCN3B, SPDYE7P, P2RX7, MESD, RPL23AP57, CYP3A43, C5orf63, PRAM1, WDR83, ZNF713, RSU1P2, COA8,
EMILIN3, ST13P15, RP11-36C20.1, SFXN2, RP11-93O17.2, TBC1D24, CMB9-22P13.1, DEGS2, PIPSL, TRAPPC5, ANKRD16, RP11-12A20.7, SLC26A8, SLC36A2, RPL12P42, GPR155, RP11-809N15.3, ZBTB3, PCDHGB6, RP11-468E2.4, CTD-2006C1.13, ZNF835, TRMT10B, STX1B, STKLD1,
RP11-64B16.2, ZNF20, TRMT9B, SRPK2P1, ZBTB8B, PHKG1, FUT2BP, RP11-734E19.1, RPL13AP6, RP11-692M12.5, FCAR, AC141586.5, CD33, RPL5P9, RP11-130L8.3, TERB1, PPP1R14D, BAIAP3, SERPINB10, ZG16, POMT2, HINFP, UBE2D4, DNAJB12, RP11-290O12.1,
RPL12P12, ABC7-42404400C24.1, ARRB1, POLR3K, RTL10, RPS11P6, RPL12P27, AC013474.4, AC005281.1, SLC7A14, DSTYK, CTD-2521M24.4, SH2D7, RP11-345J4.5, RP11-90O23.1, DND1, RP11-10G12.2, YWHAEP1, IBA57, CRLF2, OR8B6P, TBXA2R, GBP1P1, FAM133DP, INMT
